Transcription factor: REB1 (DNA-binding protein REB1)
Organism: Saccharomyces cerevisiae
Source: TFLink, small-scale evidence

Targets (25):
- RPO21 (DNA-directed RNA polymerase II core subunit RPO21): chromatin immunoprecipitation array,chromatin immunoprecipitation assay,tag visualisation by enzyme assay [GTRD,Yeastract]; PMID 12399584, 8948647, 15343339, 16709784, 27924024, 24170807
- TRP1 (phosphoribosylanthranilate isomerase TRP1): electrophoretic mobility shift assay [Yeastract]; PMID 2361590, 24170807
- TDH3 (glyceraldehyde-3-phosphate dehydrogenase (phosphorylating) TDH3): tag visualisation by enzyme assay [Yeastract]; PMID 24170807, 8075210
- PGK1 (phosphoglycerate kinase): chromatin immunoprecipitation assay,tag visualisation by enzyme assay [GTRD,Yeastract]; PMID 8602150, 27924024, 24170807
- CLB2 (B-type cyclin CLB2): chromatin immunoprecipitation array,chromatin immunoprecipitation assay,electrophoretic mobility shift assay [GTRD,Yeastract]; PMID 12399584, 15343339, 16709784, 12888520, 27924024, 24170807
- ENO1 (phosphopyruvate hydratase ENO1): electrophoretic mobility shift assay [Yeastract]; PMID 8144571, 24170807
- TFC6 (transcription factor TFIIIC subunit TFC6): electrophoretic mobility shift assay [Yeastract]; PMID 27601258, 24170807
- CDC19 (pyruvate kinase CDC19): electrophoretic mobility shift assay [Yeastract]; PMID 2361590, 24170807
- RPB2 (DNA-directed RNA polymerase II core subunit RPB2): chromatin immunoprecipitation assay,tag visualisation by enzyme assay [GTRD,Yeastract]; PMID 8948647, 27924024, 24170807, 19124666
- GAL1 (galactokinase): electrophoretic mobility shift assay,footprinting [Yeastract]; PMID 2361590, 24170807, 9747705
- PUF6 (Puf6p): chromatin immunoprecipitation assay,reverse transcription pcr [GTRD,Yeastract]; PMID 28158860, 27924024, 24170807, 19124666
- TPI1 (triose-phosphate isomerase TPI1): chromatin immunoprecipitation assay,electrophoretic mobility shift assay [GTRD,Yeastract]; PMID 8417350, 27924024, 24170807
- TRP5 (tryptophan synthase TRP5): electrophoretic mobility shift assay [Yeastract]; PMID 2361590, 24170807
- SWI5 (DNA-binding transcription factor SWI5): electrophoretic mobility shift assay [Yeastract]; PMID 2181283, 24170807
- RAP1 (DNA-binding transcription factor RAP1): chromatin immunoprecipitation array,chromatin immunoprecipitation assay,electrophoretic mobility shift assay [Yeastract]; PMID 12399584, 15343339, 7934900, 24170807, 19124666, 2361590
- HSC82 (Hsp90 family chaperone HSC82): array technology/partial DNA sequence identification by hybridization,chromatin immunoprecipitation array,chromatin immunoprecipitation assay,footprinting [GTRD,Yeastract]; PMID 12399584, 8943356, 15343339, 20385592, 27924024, 24170807 and 1 more
- RRP6 (exosome nuclease subunit RRP6): northern blot [Yeastract]; PMID 27540088, 24170807
- NOP6 (Nop6p): chromatin immunoprecipitation array,chromatin immunoprecipitation assay,reverse transcription pcr [GTRD,Yeastract]; PMID 28158860, 12399584, 15343339, 27924024, 24170807
- GAL10 (bifunctional UDP-glucose 4-epimerase/aldose 1-epimerase): electrophoretic mobility shift assay,footprinting,reverse transcription pcr [Yeastract]; PMID 2361590, 23836882, 24170807, 9747705
- FAS1 (tetrafunctional fatty acid synthase subunit FAS1): tag visualisation by enzyme assay [Yeastract]; PMID 7925441, 24170807
- REB1 (DNA-binding protein REB1): chromatin immunoprecipitation array,chromatin immunoprecipitation assay,footprinting,tag visualisation by enzyme assay [GTRD,Yeastract]; PMID 12399584, 27924024, 19124666, 2204808, 24170807, 9632820
- FAS2 (trifunctional fatty acid synthase subunit FAS2): chromatin immunoprecipitation assay,tag visualisation by enzyme assay [GTRD,Yeastract]; PMID 7925441, 27924024, 24170807
- ILV1 (threonine ammonia-lyase ILV1): electrophoretic mobility shift assay [Yeastract]; PMID 24170807, 1448083
- ACT1 (actin): array technology/partial DNA sequence identification by hybridization,chromatin immunoprecipitation assay,electrophoretic mobility shift assay,tag visualisation by enzyme assay [GTRD,Yeastract]; PMID 20385592, 27924024, 24170807, 8817483, 2361590
- GCY1 (glycerol 2-dehydrogenase (NADP(+)) GCY1): electrophoretic mobility shift assay,northern blot [Yeastract]; PMID 12536147, 24170807, 9435793
